# iron ion binding (GO:0005506)

Organism: Danio rerio
Source: FishEnrichr library GO Molecular Function 2018
Set type: genes annotated to a Gene Ontology molecular function

Genes (34):
- dnajc24 (DnaJ heat shock protein family (Hsp40) member C24)
- tet3 (tet methylcytosine dioxygenase 3)
- tet1 (tet methylcytosine dioxygenase 1)
- alkbh1 (alkB homolog 1, histone H2A dioxygenase)
- tyw5 (tRNA-yW synthesizing protein 5)
- guca1ab.1 (guanylate cyclase activator 1Ab.1)
- miox (myo-inositol oxygenase)
- fthl31 (ferritin, heavy polypeptide-like 31)
- acp5a (acid phosphatase 5, tartrate resistant a)
- fthl27 (ferritin, heavy polypeptide-like 27)
- acp5b (acid phosphatase 5, tartrate resistant b)
- fbxl5 (F-box and leucine rich repeat protein 5)
- riox1 (ribosomal oxygenase 1)
- alkbh2 (alkB homolog 2, alpha-ketoglutarate dependent dioxygenase)
- isca2 (iron-sulfur cluster assembly 2)
- fth1a (ferritin heavy chain 1a)
- fth1b (ferritin heavy chain 1b)
- phf2 (PHD finger protein 2)
- iscub (iron-sulfur cluster assembly enzyme b)
- zgc:172145 (zgc:172145)
- zgc:110319 (zgc:110319)
- scd (stearoyl-CoA desaturase (delta-9-desaturase))
- scdb (stearoyl-CoA desaturase b)
- fxn (frataxin)
- abce1 (ATP binding cassette subfamily E member 1)
- LOC558816 (ferritin, middle subunit-like)
- fthl30 (ferritin, heavy polypeptide-like 30)
- tet2 (tet methylcytosine dioxygenase 2)
- zgc:56095 (zgc:56095)
- fthl28 (ferritin, heavy polypeptide-like 28)
- nfu1 (NFU1 iron-sulfur cluster scaffold homolog (S. cerevisiae))
- agmo (alkylglycerol monooxygenase)
- bco1 (beta-carotene oxygenase 1)
- haao (3-hydroxyanthranilate 3,4-dioxygenase)
